# voltage-gated channel activity

Organism: Xenopus tropicalis
Source: Gene Ontology annotations
Aspect: molecular function
Evidence codes: IEA electronic annotation

Enables the transmembrane transfer of a solute by a channel whose open state is dependent on the voltage across the membrane in which it is embedded.

Genes annotated directly (3):
- tmem266 (transmembrane protein 266): enables, IEA
- tpcn1 (two pore segment channel 1): enables, IEA
- tpcn2 (two pore segment channel 2): enables, IEA

Further genes annotated to more specific terms (156):
ano6, cachd1, cacna1a, cacna1b, cacna1c, cacna1e, cacna1f, cacna1g, cacna1h, cacna1i, cacna1s, cacna2d1, cacna2d2, cacna2d3, cacna2d4, cacnb1, cacnb2, cacnb3, cacnb4, cacng1, cacng2, cacng3, cacng4, cacng5, cacng7,
cacng8, clcn1, clcn2, clcn3, clcn4, clcn5, clcn6, clcnka, clcnkb, cnga2, cnga3, cnga4, dedd2, elf2, gpr89b, grin1, grin2a, grin2b, grin2c, grin2d, grin3a, grin3b, hcn1, hcn2, hcn4,
hvcn1, kcna1, kcna10, kcna2, kcna3, kcna4, kcna5, kcna6, kcna7, kcnab1, kcnab2, kcnab3, kcnb1, kcnb2, kcnc1, kcnc2, kcnc4, kcnd1, kcnd2, kcnd3, kcne1, kcne2, kcne3, kcne4, kcnf1,
kcng1, kcng2, kcng3, kcng4, kcnh1, kcnh2, kcnh3, kcnh4, kcnh5, kcnh6, kcnh7, kcnh8, kcnj1, kcnj10, kcnj11, kcnj12, kcnj13, kcnj14, kcnj15, kcnj16, kcnj2, kcnj20, kcnj22, kcnj3, kcnj4,
kcnj5, kcnj6, kcnj8, kcnj9, kcnk1, kcnk10, kcnk12, kcnk15, kcnk16, kcnk18, kcnk2, kcnk3, kcnk4, kcnk5, kcnk6, kcnk7, kcnk9, kcnq1, kcnq2, kcnq3, kcnq4, kcnq5, kcns1, kcns2, kcns3,
kcnt1, kcnt2, kcnt2l, kcnv1, kcnv2, LOC100489771, LOC100491227, LOC100492237, LOC100492899, LOC100492908, LOC100494007, LOC100495085, LOC100497714, LOC101731658, LOC108644721, LOC116410223, LOC116411739, LOC116412401, lrrc52, pkd2, rhbdf1, snap25, tmc1, tmc2l, tmc4,
tmem37, tmem87b, vdac1, vdac2, vdac3, XB5727110

Identifier: GO:0022832
Parent terms: is a gated channel activity
Child terms with annotated genes: voltage-gated monoatomic ion channel activity (156)
